Mouse Motor Cortex-cross-species cluster-Layer 5 Glutamatergic Neuron, Intratelencephalon-Projecting 1
Mus musculus, Enrichr library Azimuth 2023

Set type: marker genes of a cell type
Resource: https://azimuth.hubmapconsortium.org/

Genes (9):
Ca10, Brinp3, Celf2, Cux2, Fhod3, Kcnh5, Kcnip4, Lrrc4c, R3hdm1
